Compound: tiopronin
Species: Homo sapiens
Database: DSigDB
Evidence: ChEMBL activity

Targets (2):
- ALDH1A1 (aldehyde dehydrogenase 1 family member A1): Potency 17782.8 nM
- ABCC1 (ATP binding cassette subfamily C member 1 (ABCC1 blood group))
